Organism: Homo sapiens
Source: ChEA3 tissue library, upper GI
Content: genes co-expressed with the factor in samples of this tissue

Co-expressed genes (300):
OR2A7, LPA, RP11-119H12.4, ZNF602P, LINC01556, ANKRD2, TKTL1, HMGN1P15, TERF1P1, TBX22, RPTOR, RP11-713H12.1, AKAP13, MAMDC2, ENO1P1, EEF1B2P8, DYNC1H1, UBR4, PRSS48, PLCG1, UPF1, SPTAN1, RANBP2, NUTM2A, P2RY10,
HUWE1, PCDHGB3, TBC1D2B, RP11-1060J15.3, MYO5C, VPS13D, LRP1, CNOT1, EP400, NUTM2B, KIF1C, AC017079.4, COBLL1, ARHGEF11, RNF213, RP11-396M11.1, RP11-488L18.4, WDR44, PCDHGA4, RPL18P10, INPP5A, RP11-244H3.4, HPDL, VPS13A, EPS15,
ZDHHC5, MACF1, SETX, WNK1, RP11-504G3.4, ARHGAP35, RPL23AP81, NANOGP5, HMGN4, ZNF782, PRMT1P1, GJA1P1, AHNAK, PRPF8, LAMC1, MED13L, ZC3H7B, ZFYVE9, SRRM2, ABCC1, DIDO1, ZBTB24, CACNA1C, PKD1, TAS2R15P,
GPR75, RP11-835E18.4, KMT2D, EEF2K, HECTD1, PLXNA1, U2AF2, BLTP2, KIF13B, FAM53B, DOT1L, TRANK1, MPRIP, NACC2, MTOR, ZNF808, SYNE2, RAB11FIP1P1, ZNF629, FAT1, RIC1, PARP4, CDC42BPB, USP34, EEF2,
DCTN1, C4B, EIF4B, UBR5, RNF169, BIRC6, ARRDC4, FOSL2, ZNF460, NFAT5, ASH1L, ARAP3, CEP192, GOLGA2P7, RP11-767N6.2, SMG1, PLIN4, TOM1L2, SMARCC2, HTT, CHD8, DLG5, IL6ST, GCN1, MINK1,
ADAR, CTD-2540L5.9, DAB2IP, CIC, SBNO2, CTB-133G6.1, SLC38A1, GALNT12, CTNNB1, NUMA1, MASTL, GPD1L, SACK1A, TRAPPC10, SMG5, EPAS1, NUTM2E, SPTBN1, TNRC18P1, LRP5, EHBP1, KMT2C, HSPG2, SLC45A4, SRCAP,
KRT18P31, ZBTB1, GPR52, PRKD3, GS1-114I9.3, ITPR3, SDHAP2, SMG1P4, UBR3, CERS6, PLXNA2, EFL1, SH3TC1, DST, UTRN, DGKH, HERC1, ZNF316, ASAP2, RIPK1, NDST1, ZNF417, SMG1P1, COL8A2, TAOK2,
AC003080.4, RP11-400G3.5, SNED1, RP11-635N19.2, RP4-593M8.1, SVIL, LAMB2, CLIP4, PIP5K1C, KBTBD4, ARFGEF2, ABLIM1, USP24, STARD13, ZBTB4, ZBTB40, ITGAV, RP11-537E18.1, DOCK9, SORBS1, GEMIN2, MTMR12, AHNAK2, ATRN, DOCK1,
GTF2IP4, RPS15AP16, HTR2B, IPO7, GTF2I, FAAP100, CAMTA2, SLC66A2, NECAB3, MTND4P14, HIPK3, RP11-529K1.3, CLIC4, STK40, MORC2, GALNT2, PI4KA, AC113404.1, GNL1, MTRNR2L8, RP4-777O23.3, SMURF1, EIF4G2, DDIAS, PLEKHA7,
NBEAL2, ASXL2, SLCO4A1, HECTD4, USP9X, CHMP4BP1, SEC16A, CMTM2, RAPGEF1, SETD2, TAS2R19, SLC39A9, RP13-36G14.3, RPSAP16, WIZ, ATP8A2P2, TRIO, PDCD6IP, DIAPH1, MAPK6P3, ZNF702P, CLIP1, PUM2, CTD-2010I16.1, MYO1E,
RP11-1212A22.1, CANX, WI2-1896O14.1, PRRC2B, LTBP2, HMGB3P9, SEPTIN9, CNOT12, IGLV5-52, ESRRA, SORT1, FRYL, CYP2A7, PTPRS, VWF, TEAD1, CTNND1, ANKRD27, ANAPC2, TMEM63B, NDUFAF4P3, CTIF, HIVEP2, ATP2A2, HNRNPU,
LRRC37A4P, SBF1, PRUNE2, TLN1, RP11-603K19.1, C4A, DENND11, PSKH1, DOCK11, CORO1C, GOLGA3, RP13-39P12.2, RP11-1236K1.8, PER3, OSTCP8, ZFY, ACTG1P20, ZFC3H1, PRKDC, PPP1R12B, LIMK2, LZTR1, HABP4, BAHD1, PIK3C2B

Transcription factor: SPEN (spen family transcriptional repressor)
